Organism: Caenorhabditis elegans
Source: WormEnrichr library GO Biological Process GeneRIF
Set type: genes linked to the term through PubMed papers that mention both

Genes (18):
ceh-6, fasn-1, erm-1, nlp-29, hmit-1.2, ptc-3, vha-20, hmit-1.1, daf-16, wnk-1, aqp-8, aqp-2, gck-3, klo-1, aqp-4, vha-19, klo-2, aak-2

Gene set: water homeostasis (GO:0030104)
